Organism: Homo sapiens
Source: miEAA, miRPathDB GO Biological process mature

microRNAs (2):
hsa-miR-205-5p hsa-miR-484

microRNA set: oxaloacetate metabolic process
